GO term: cadmium ion transmembrane transporter activity
Species: Macaca mulatta
Database: Gene Ontology annotations
Description: Enables the transfer of cadmium (Cd) ions from one side of a membrane to the other.
Identifier: GO:0015086
Parent terms: is a transition metal ion transmembrane transporter activity
Aspect: molecular function
Evidence codes: IEA electronic annotation

Genes annotated directly (2):
- SLC11A2 (solute carrier family 11 member 2): enables, IEA
- SLC39A14 (solute carrier family 39 member 14): enables, IEA
